Organism: Schizosaccharomyces pombe
Source: Gene Ontology annotations
Aspect: molecular function
Evidence codes: IEA electronic annotation; ISO sequence orthology

Genes annotated directly (1):
- trp4 (phosphoribosylanthranilate transferase Trp4): enables, IEA; ISO

GO term: anthranilate phosphoribosyltransferase activity
Catalysis of the reaction: N-(5-phospho-beta-D-ribosyl)anthranilate + diphosphate = 5-phospho-alpha-D-ribose 1-diphosphate + anthranilate.
Identifier: GO:0004048
Parent terms: is a pentosyltransferase activity
